Transcription factor: Zbtb6 (zinc finger and BTB domain containing 6)
Species: Mus musculus
Database: DoRothEA, low-confidence levels D and E
Confidence scale: A (highest, curated) to E (lowest, predicted from motifs or co-expression)

Confidence E, positive mode of regulation (769):
1110059G10Rik, 1600012H06Rik, 4930453N24Rik, 6030458C11Rik, Aacs, Aanat, Aasdhppt, Abhd13, Abhd17a, Abhd17b, Abraxas2, Abt1, Abtb1, Acap3, Acbd5, Acss2, Actn3, Acvr2a, Adnp, Ado, Adra2b, Aga, Aggf1, Agps, Ahcyl2,
Aimp1, Airim, Akap12, Akirin1, Aldh1l1, Alg1, Alg2, Alox12, Ankrd11, Ankrd49, Anxa8, Anxa9, Ap3b1, Ap4e1, Ap5m1, Apba2, Apc, Api5, Apmap, Appbp2, Arf3, Arhgap8, Arhgef10, Arl14ep, Arl6ip1,
Armc1, Arsi, Asb7, Asb8, Asf1a, Asgr2, Asxl2, Atad2b, Atf6b, Atmin, Atosb, Atp6v1a, Atxn1l, Atxn7l1, Atxn7l3b, AW549877, Axl, B230219D22Rik, Bag5, Bbs10, BC005537, BC048403, Bcdin3d, Bdh1, Bdnf,
Bean1, Bnip2, Brap, Brcc3, Brf2, Brox, Btbd7, Btc, C2cd3, Ca8, Caap1, Cacna1h, Cacnb4, Canx, Cav2, Cbll1, Ccdc167, Ccdc25, Ccdc43, Ccn4, Ccnj, Cd8a, Cdc23, Cdc27, Cdc34,
Cdc34b, Cdc37, Cdc40, Cdh4, Cdk2ap2, Cdk5rap2, Cdkn2aip, Cdx1, Ceacam1, Ceacam10, Ceacam2, Cenpl, Cfap263, Cgrrf1, Champ1, Chd4, Chek1, Clcn3, Clp1, Clpx, Cluh, Cmtm6, Cmtr2, Cnih1, Cnot11,
Cnot12, Cnot7, Cntn2, Cobl, Cobll1, Coil, Cpne6, Cpsf2, Cracr2b, Crip2, Crkl, Crlf3, Crmp1, Crnkl1, Crtac1, Csnk1d, Cstf1, Cstf2t, Ctag2, Ctag2l1, Ctag2l2, Ctdsp2, Ctnna2, Cul2, Cul5,
Cwh43, Cyld, D16Ertd472e, Dact1, Dapk3, Dbh, Dbr1, Dcaf10, Dcaf7, Dclre1a, Dclre1b, Dcph1, Dcun1d1, Ddah2, Ddb2, Ddr1, Ddx20, Ddx28, Ddx52, Dedd2, Dgka, Dhx29, Dip2b, Dip2c, Dis3,
Dis3l, Dkk2, Dlat, Dnaaf2, Dnajb14, Doc2a, Dolk, Dph6, Dpp10, Dpp8, Drc10, Dync2li1, Efcab14, Eif1ad, Eif4g2, Eif5, Elfn2, Ell, Elmo1, Epb41l3, Erbin, Ercc4, Ergic3, Etaa1, Etv3,
Exoc8, Extl2, Faf2, Fam107a, Fam135a, Fam168b, Fam174b, Fam217b, Fam78b, Fance, Fancf, Fastkd3, Fastkd5, Fbxl3, Fbxo28, Fbxo30, Fbxo47, Fbxw11, Fem1b, Fgfr1, Flot1, Flt4, Fmnl3, Foxc2, Fsd1l,
Fstl4, Fstl5, Fubp3, Furin, Fzd7, Fzd8, Gabpa, Gas7, Gcc1, Gck, Gfpt2, Gfra1, Glo1, Gna13, Golga5, Gon7, Gosr1, Got2, Gpatch11, Gpd1l, Gper1, Gpr25, Gpr63, Gprasp3, Grhl3,
Grpel2, Gspt2, Gtf2a1, Gtf2e1, Gtf2h3, Gtf3c3, Gtf3c4, Gtpbp10, Gtse1, H1f8, Habp4, Haus2, Hid1, Homez, Hps6, Hsf4, Hspb1, Hspb8, Htr3a, Hyls1, Id3, Iffo2, Ift70a1, Ift70a2, Ift70b,
Impa1, Ing2, Inhbb, Ireb2, Irf9, Itga7, Itprip, Itpripl2, Jkamp, Jkampl, Jmy, Jund, Katnal2, Kazn, Kbtbd6, Kbtbd7, Kcnab2, Kcnh5, Kcnj11, Kdelr1, Klhdc10, Klhl9, Krit1, L3mbtl1, Lama1,
Lcmt2, Leo1, Lgi3, Lilra5, Lilra6, Lin28a, Lin54, Llph, Lmbrd2, Lratd2, Lrba, Lrfn1, Lrrc10b, Lrrc47, Lrrc73, Lrrn2, Ltn1, Lypla1, Lyrm2, Lyst, Macir, Mad2l1bp, Map10, Map2k1, Map3k4,
Map7, Marchf5, Mars2, Mat2b, Mau2, Mblac2, Mdn1, Med1, Med18, Mettl14, Mettl18, Mettl21a, Mfap1a, Mfap1b, Mib2, Mief1, Mier3, Mis18bp1, Mmadhc, Mmp21, Mn1, Mob1a, Mocs3, Mphosph10, Mras,
Mrfap1, Mrm2, Mrpl19, Mrpl35, Mrpl44, Mrps30, Mrps35, Msantd4, Msl2, Mtdh, Mterf1a, Mterf1b, Mtm1, Mtmr4, Mtnap1, Mtpn, Muc4, Mybpc3, Myh3, Myl3, Myl4, Mylk, Mylk3, Naa10, Naa30,
Naglu, Naif1, Nanp, Nans, Nap1l3, Ncbp2, Nckap5l, Ncoa4, Ncor1, Necab2, Nell2, Neurl4, Nfatc4, Nfs1, Ngf, Nif3l1, Nkain4, Nkapd1, Nodal, Nog, Nol11, Npc1, Nphp4, Nptxr, Nr4a1,
Nscme3l, Ntmt1, Nudcd2, Nudt21, Nudt4, Obi1, Olfm4, Opa1, Osbpl11, Osbpl2, Ostm1, Otud7b, Pabir1, Pabir2, Palb2, Papln, Parg, Pars2, Pcf11, Pdcl, Pdf, Pdik1l, Pdp1, Pdx1, Pdxp,
Pdzd4, Pex12, Pex16, Pfkl, Pggt1b, Phax, Pi4ka, Pias1, Pias2, Pibf1, Pigm, Pigo, Pik3r1, Pip5k1b, Pira2, Pirb, Pisd, Pitpnm1, Plaa, Plat, Plcb2, Plch2, Plekhf2, Plpp6, Pltp,
Poldip2, Pole, Pole3, Polr1b, Polr2b, Ppm1m, Ppme1, Ppp1r17, Ppp1r3d, Ppp1r8, Ppp2r5e, Ppp4r3b, Ppp6c, Prkar2a, Prmt6, Prtg, Prx, Psd2, Psmd5, Ptpre, Ptprf, Pwwp2a, Qng1, Rab3gap1, Rad17,
Ralgapb, Ramac, Ranbp10, Ranbp6, Rap2c, Rapgefl1, Rasa4, Rassf1, Rbbp4, Rbbp8nl, Rbfox2, Rbks, Rbmy, Rc3h2, Recql5, Rest, Rftn1, Rgp1, Rgs12, Riok2, Riox1, Rmi1, Rmp24, Rnf139, Rnf6,
Rnft1, Rnmt, Robo4, Romo1, Rpl7l1, Rpp14, Rprml, Rps16, Rptor, Rpusd2, Rragc, Rras2, Rrs1, Rsbn1, Rtf1, Rufy1, Rwdd4a, Sacm1l, Sar1b, Sarm1, Sbno1, Scml4, Scrn2, Sdad1, Sdf2l1,
Sec61b, Secisbp2l, Sel1l, Senp1, Senp6, Sf3a3, Sft2d2, Sfxn3, Shoc2, Sike1, Sirt1, Six4, Slc24a4, Slc25a24, Slc25a40, Slc25a46, Slc26a4, Slc30a6, Slc30a7, Slc33a2, Slc35f4, Slc39a9, Slc44a3, Slc44a4, Slc51a,
Slc6a3, Slu7, Smad1, Smc3, Smchd1, Smcr8, Smim11, Smim15, Snap29, Snip1, Snx30, Socs6, Sowahd, Sp1, Spast, Spata22, Sprtn, Sptlc1, Spty2d1, Srp9, Srrd, Ssbp2, Ssbp3, Ssbp4, Stard7,
Stk17b, Styx, Susd4, Suz12, Swt1, Sytl1, Tacc1, Tagln, Tasor, Tbc1d21, Tbcc, Tbcel, Tbl1x, Tbx19, Tcaf1, Tdp2, Tepsin, Tes3-ps, Tfam, Tgs1, Thap1, Them6, Thpo, Thumpd1, Thumpd3,
Tigd2, Tigd3, Tjap1, Tlk1, Tll2, Tlr8, Tm2d2, Tm9sf2, Tmem106b, Tmem128, Tmem184c, Tmem185b, Tmem186, Tmem209, Tmem38b, Tmem74, Tmtc3, Tmx1, Tnfrsf8, Tnpo3, Tnrc6b, Tnxb, Topbp1, Topors, Tpgs1,
Tram1, Trappc1, Trappc13, Trappc8, Trim13, Trim23, Trim24, Trim32, Trim36, Trim41, Trim55, Trip12, Trmt10c, Trmt5, Trp53rka, Trp53rkb, Trpc3, Trpm7, Trub1, Tsn, Ttc8, Tuba1b, Tubgcp6, Tut1, Tvp23a,
Txndc9, Uba3, Ube2d2a, Ube2e3, Ube2k, Ube2o, Ube4a, Ublcp1, Ubqln2, Ubtf, Ubxn2a, Uevld, Ufl1, Ugt1a2, Ugt1a5, Uhmk1, Uprt, Uqcr10, Usp1, Usp3, Usp8, Utp14a, Utp14b, Utp23, Utp25,
Utp3, Vars2, Vax2, Vcpip1, Vcpkmt, Vezf1, Virma, Vma12, Vps26c, Vps37d, Vps4b, Vps9d1, Vta1, Wapl, Washc4, Washc5, Wdcp, Wdr20, Wdr20rt, Wdr3, Wnt8a, Wtip, Wwtr1, Xiap, Xlr5a,
Xlr5b, Xlr5c, Xpo4, Yipf5, Yme1l1, Ythdf2, Ythdf3, Zap70, Zbtb14, Zbtb24, Zbtb3, Zbtb33, Zbtb39, Zbtb4, Zbtb7c, Zbtb9, Zc3h12a, Zc3h13, Zcchc3, Zdhhc24, Zdhhc8, Zfp12, Zfp142, Zfp148, Zfp180,
Zfp24, Zfp276, Zfp281, Zfp282, Zfp286, Zfp287, Zfp292, Zfp3, Zfp322a, Zfp37, Zfp398, Zfp457, Zfp458, Zfp459, Zfp507, Zfp518b, Zfp541, Zfp595, Zfp597, Zfp623, Zfp65, Zfp689, Zfp691, Zfp711, Zfp712,
Zfp729a, Zfp729b, Zfp738, Zfp748, Zfp759, Zfp770, Zfp78, Zfp800, Zfp830, Zfp953, Zfy1, Zfy2, Zik1, Zkscan2, Zkscan3, Zkscan4, Zkscan5, Zscan12, Zswim1
